microRNA set: cyclodextrin metabolic process (GO:2000900)
Species: Mus musculus
Database: miEAA, GO Annotations indirect mature

microRNAs (2):
mmu-miR-136-5p mmu-miR-9-5p
